DGIdb Drug Targets 2026
Organism: Homo sapiens
Source: Harmonizome
Sets of proteins targeted by drugs by data aggregation

ADRB3 (TALIBEGRON HYDROCHLORIDE)
CHRM1, ADRB3 (TRIHEXYPHENIDYL)
PTGER3 (DG-041)
P2RY11, P2RY2, P2RY1 (ISO-IANTHERAN A)
KDM4E, BAZ2B, KDM4A (PROTOCATECHUALDEHYDE)
ESR1, AR (BENZODODECINIUM CHLORIDE)
CDC7 (NMS-1116354)
BACE1 (AZ-4217)
RXFP3 (R3 B1-22R)
BIRC3, BIRC2, XIAP, BIRC5 (IAP INHIBITOR HGS1029)
PTEN (UMI-77)
APEX1, KDM4E, HSD17B10, KDM4A, EHMT2 (3,4-DIHYDROXYPHENYLACETIC ACID)
ALOX5 (PF-04191834)
ADORA3 (LUF6096)
EHMT2, AR (CITICOLINE SODIUM)
BACE1 (SOPHORAFLAVANONE G)
PLA2G4A, NR3C1, TNF, AR (FLUOCINOLONE ACETONIDE; A fluorinated steroid that is flunisolide in which the hydrogen at position 9 is replaced by fluorine. A corticosteroid with glucocorticoid activity, it is used (both as the anhydrous form and as the dihydrate) in creams, gels and ointments for the treatment of various skin disorders. (Chemical Entities of Biological Interest Ontology, CHEBI_31623))
EHMT2, CYP3A4, AR (BENFLUOREX HYDROCHLORIDE)
BCR, ABL1 (PONATINIB HYDROCHLORIDE)
PSMB8, PSMB5 (LACTACYSTIN; L-Cysteine substituted at nitrogen by an acetyl group and at sulfur by a substituted-lactam carbonyl group. (Chemical Entities of Biological Interest Ontology, CHEBI_52722))
JAK1 (INCB-047986)
TSC1, PIK3CA, MTOR (TORIN 1; A member of the class of pyridoquinolines that is 9-(quinolin-3-yl)benzo[h][1,6]naphthyridin-2-one bearing an additional 4-(4-propionylpiperazin-1-yl)-3-(trifluoromethyl)phenyl substituent at position 1. (Chemical Entities of Biological Interest Ontology, CHEBI_84327))
BAZ2B (DAZOXIBEN HYDROCHLORIDE)
BMPR1A, ACVRL1, TGFBR1, ACVR1 (LDN-214117)
AVPR1B, AVPR2, AVPR1A (OH-LVA)
AVPR1B, AVPR2, AVPR1A (D[D-PAL2]AVP)
PAK1 (BJG-05-039)
PIK3CD (INCB-40093)
GRM4, RACGAP1, GAA, BRCA1, MAPT (VU0001171)
ALDH1A1, VDR (4'-METHOXYCHALCONE)
